# heparosan-N-sulfate-glucuronate 5-epimerase activity

Organism: Xenopus laevis
Source: Gene Ontology annotations
Aspect: molecular function
Evidence codes: IEA electronic annotation

Catalysis of the reaction: (heparosan-N-sulfate)(n) = (heparan-N-sulfate)(n). Converts D-glucosyluronate residues to L-iduronate residues.

Genes annotated directly (2):
- glce.L (glucuronic acid epimerase L homeolog): enables, IEA
- glce.S (glucuronic acid epimerase S homeolog): enables, IEA

Identifier: GO:0047464
Synonyms: heparosan-N-sulphate-glucuronate 5-epimerase activity
Parent terms: is a racemase and epimerase activity, acting on carbohydrates and derivatives
